Disease: clear cell sarcoma
Species: Homo sapiens
Database: Rat Genome Database disease ontology annotations
Description: A sarcoma that is characterized by solid nests and fascicles of tumor cells with clear cytoplasm and prominent nucleoli. It presents as a slow growing mass that especially affects tendons and aponeuroses and it is deeply situated.
Identifier: DOID:4233
Synonyms: adult soft part clear cell sarcoma; clear cell sarcoma of soft parts; clear cell sarcomas; malignant melanoma of soft parts; malignant melanoma of soft tissues
Parent terms: is a sarcoma; is a Connective Tissue Neoplasms
Evidence codes: EXP inferred from experiment

Genes annotated directly (1):
- BCOR (BCL6 corepressor): EXP from CTD PMID:26098867
